# UBXN1

Organism: Homo sapiens
Source: Harmonizome dataset Pathway Commons Protein-Protein Interactions
Set type: interacting protein
Association: protein-protein associations from low-throughput or high-throughput protein-protein interaction data
Measurement: association by data aggregation

UBX domain protein 1.  (NCBI Entrez Gene Database, 51035)

Genes (444):
IQGAP3, UBA1, MROH1, DNM2, ATP6V1A, SELENBP1, UBR4, PJA2, KHDRBS1, ATP6V1E1, EZR, BIRC3, LDHA, TALDO1, ANXA11, UBC, VTA1, MAPK8, COG4, ARF1, UBE2L3, RAB5B, HMGB1, BZW1, ARL2,
COL11A2, COPB2, PLIN3, RACK1, BRCA1, WDR20, HIF1A, RLIM, TFRC, ATP6V1B2, CASP3, ZFYVE19, KLC4, PHGDH, WDR48, KPNB1, MVB12A, UBQLN2, AGR2, CD9, CAND1, KLHL12, RCC2, ACSS2, DYNC1H1,
COPS2, COASY, PLK1, UBQLN4, GSK3B, CCDC22, PDHA1, LAP3, CASP10, WNK1, DSTN, ACSL4, SMURF1, CASP4, MAPK3, XPO4, NPTN, TKFC, PDCD10, FNTA, ACTG1, STRN3, RANGAP1, RAC1, DENR,
FARSA, FLNA, PRDX5, XPO1, COG6, MX1, OLA1, EHD1, USO1, KRT8, PKN2, PCBP1, UBE2O, ELMO1, RPA1, BIRC2, CSE1L, CSK, PLAA, STX3, COPS7B, COPS7A, MAP7, RAB11A, CDK1,
SNX1, GDI1, KRT18, TTC1, COPS5, COMMD5, TIMM23, UBR2, CDK2, ARCN1, ANPEP, CLTCL1, ALPP, ATAD1, UBR5, PBDC1, DDX39A, PFKFB2, STAT3, ECPAS, MYO1C, NCAPG, ATP6V1C1, KIF5B, FAF1,
PFKP, RPA3, UFD1, PPP2R2A, SGTA, ARFGEF2, ASAH1, MRPL39, SETD3, COPS6, GPA33, PPP2R1A, NEDD4, COPG2, HUWE1, BABAM1, TNKS, EHD4, HIGD1A, CFL1, BZW2, USP34, RSU1, ASPSCR1, BMPR1B,
VAMP2, SEPTIN2, SH3GL2, UBE2C, CUL1, BASP1, TXNRD1, ARRB1, EXOC4, HOMER2, C11orf58, MYO1F, DRG1, XPOT, PYGB, AMFR, XPO5, ANP32B, RAB15, SERPINB1, USP32, SULT1A1, BPNT1, IPO4, TRIP13,
NSF, MCC, TAF1, SERPINB6, UBR1, MAX, RAN, SURF2, HSPA5, NPLOC4, AHNAK, AHCYL1, PPIA, XPO7, POLR1C, DNM1L, COPZ1, TWF2, STARD10, CAPZA2, CLTA, CD81, ABRAXAS2, CUL3, TNPO1,
ENO1, UBXN2A, HMGB3, AP1B1, IPO5, SEC22B, LTN1, RAB10, NAP1L1, RIGI, MAVS, OSBP, RAB5C, SMG1, UBE4B, MYL12B, KLC1, SLIRP, TRIM28, CES2, STIP1, PLA2G4A, KBTBD7, TMPO, USP6,
G6PD, ERP44, CTPS1, GNAL, ACACA, YWHAH, UGGT2, TPT1, PLEC, ST13P4, ARHGDIB, ASF1B, MELK, CUL4A, MYL6, SRP72, MYH11, COPA, ACTN1, PRPS2, KLHL22, VAC14, UFC1, FLNB, GPT2,
PAFAH1B1, SPRTN, IQGAP2, LDHB, SART3, ALYREF, PPIB, RAB7A, RPA2, RDX, UBXN7, COPS8, SPTBN1, CBS, AP3S1, VPS4A, FAF2, PLCB3, PDCD6, FANCI, GMPS, DNAJB11, ZWILCH, SMC1A, SCP2,
NCKAP1, IFRD1, KRT19, COPG1, LGALS4, DIS3, PKM, UNK, MYH14, FLNC, UBXN2B, E2F1, ACTB, TGFBR1, PPP5C, UBE3A, TPM3, USP9X, FIG4, NPM1, CUL2, CAPZA1, ATP6V1H, PDXK, UNC45A,
DNAAF5, FANCD2, MRPL53, CHMP2A, ANXA2, SEC23A, SLC25A13, CLNS1A, SEC31A, ILF3, BRCC3, SUPT16H, OPTN, MYH9, MYO1E, SRP68, DCTN2, UFM1, ACTN4, AXIN1, RAC2, FUBP1, PRKCA, FCSK, DDB1,
TAGLN2, SFXN4, ARHGAP1, TXNDC5, ACTA2, ESYT1, TUBB2A, S100A16, PIP4K2C, AASDHPPT, MAPK1, BAG6, HK1, KNTC1, FBXW5, COPS4, PLCD3, MINPP1, EPB41L2, TLN1, MIMS1, OXSR1, CAPG, PAICS, SEPTIN7,
ABCD3, SET, SNX2, AP3D1, VPS35, GLMN, BARD1, NTPCR, RAB11B, VCPIP1, GNE, AP2B1, YWHAE, PSMA4, VCP, ZW10, ABRAXAS1, PRDX1, GAPDH, PRKAG1, MYO1B, VSNL1, PRKDC, PLS1, LRRC47,
SRP14, LASP1, PFKM, TUFM, ARF4, SPTAN1, CD46, GPN1, CAPN2, C11ORF48, UBE2V2, IGBP1, SHTN1, YWHAB, MYC, SHMT2, TAF9, SMAD1, COPB1, FNTB, FASN, TP53I3, MSN, CLPX, PLPBP,
PARK7, SERBP1, NADSYN1, PLEK2, CYFIP1, PDIA3, MICU1, MYO6, TWF1, MCTS1, CLTC, PCNA, STAT1, ACVR1, MYL6B, USP12, BABAM2, SEPTIN9, ZNRD2, PPP1CA, DTYMK, EFHD2, APEX1, TUBA1A, COG1,
BTBD2, CDK4, TTC39B, WDR11, COPS3, PPL, PFKL, IQGAP1, TRNT1, UBQLN1, AIMP1, NDUFA5, PTER, VPS4B, UIMC1, CAPZB, NSFL1C, SLC25A11, ANXA7

Link: http://www.ncbi.nlm.nih.gov/gene/51035
